Organism: Aspergillus nidulans FGSC A4
Source: Gene Ontology annotations
Aspect: biological process
Evidence codes: IEA electronic annotation

Genes annotated directly (1):
- ANIA_05873 (protein gcpB): involved in, IEA

GO term: astral microtubule anchoring at mitotic spindle pole body
Any process in which an astral microtubule is maintained in a specific location in a cell by attachment to a mitotic spindle pole body. Microtubules attach to spindle pole bodies at the minus end.
Identifier: GO:1990734
Parent terms: is a microtubule anchoring at spindle pole body
